Disease: Hepatomegaly
Species: Rattus norvegicus
Database: Rat Genome Database disease ontology annotations
Description: Enlargement of the liver.
Identifier: DOID:9005369
Synonyms: Enlarged Liver
Parent terms: is a liver disease; is a Hypertrophy
Child terms with annotated genes: Stomatin-Deficient Cryohydrocytosis with Mental Retardation, Seizures, Cataracts, and Massive Hepatosplenomegaly (1); Lui-Jee-Baron syndrome (1)
Evidence codes: EXP inferred from experiment; IAGP association of genotype and phenotype; IEP expression pattern; IMP mutant phenotype; ISO sequence orthology

Genes annotated directly (149):
- Mboat2 (membrane bound glycerophospholipid O-acyltransferase 2): ISO from CTD PMID:28108177
- Gpc3 (glypican 3): ISO from ClinVar PMID:26321508
- Aldh1b1 (aldehyde dehydrogenase 1 family, member B1): ISO from CTD PMID:28108177
- Sbspon (somatomedin B and thrombospondin, type 1 domain containing): ISO from CTD PMID:28108177
- Fah (fumarylacetoacetate hydrolase): ISO from ClinVar PMID:11278491
- Mmaa (metabolism of cobalamin associated A): ISO from ClinVar PMID:15523652
- Prss35 (serine protease 35): ISO from CTD PMID:28108177
- Dld (dihydrolipoamide dehydrogenase): ISO from ClinVar PMID:11186938
- Galt (galactose-1-phosphate uridylyltransferase): ISO from ClinVar PMID:10070616
- Yars1 (tyrosyl-tRNA synthetase 1): ISO from ClinVar PMID:25741868
- Cabcoco1 (ciliary associated calcium binding coiled-coil 1): ISO from CTD PMID:28108177
- Gpd1 (glycerol-3-phosphate dehydrogenase 1): ISO from ClinVar PMID:25741868
- Mrtfb (myocardin related transcription factor B): ISO from ClinVar PMID:37013900
- Lepr (leptin receptor): ISO from CTD PMID:23038009
- Pex6 (peroxisomal biogenesis factor 6): ISO from ClinVar PMID:15542397
- Ptpn11 (protein tyrosine phosphatase, non-receptor type 11): ISO from ClinVar PMID:11992261
- Galnt13 (polypeptide N-acetylgalactosaminyltransferase 13): ISO from CTD PMID:28108177
- Akt1 (AKT serine/threonine kinase 1): ISO from CTD PMID:32045588
- Slc17a5 (solute carrier family 17 member 5): ISO from ClinVar PMID:24767253
- Akr7a3 (aldo-keto reductase family 7 member A3): ISO from CTD PMID:28108177
- Keap1 (Kelch-like ECH-associated protein 1): ISO from CTD PMID:30026087
- Acp5 (acid phosphatase 5, tartrate resistant): ISO from ClinVar PMID:21217752
- Igh-6 (immunoglobulin heavy chain 6): EXP from CTD PMID:28108177
- Rab27a (RAB27A, member RAS oncogene family): ISO from ClinVar PMID:22475297
- Agl (amylo-alpha-1,6-glucosidase and 4-alpha-glucanotransferase): ISO from ClinVar PMID:10655153
- Cftr (CF transmembrane conductance regulator): ISO from ClinVar PMID:10639207
- Adamtsl2 (ADAMTS-like 2): ISO from CTD PMID:18677313
- Med12 (mediator complex subunit 12): ISO from ClinVar PMID:25741868
- Nr1i2 (nuclear receptor subfamily 1, group I, member 2): ISO from CTD PMID:23607986
- Fgf12 (fibroblast growth factor 12): ISO from CTD PMID:28108177
- Mefv (MEFV innate immunity regulator, pyrin): ISO from ClinVar PMID:10090880
- Nos2 (nitric oxide synthase 2): ISO from CTD PMID:30026087
- RGD1565959 (RGD1565959): EXP from CTD PMID:28108177
- Sbds (Sbds, ribosome maturation factor): ISO from ClinVar PMID:12496757
- Capn5 (calpain 5): ISO from ClinVar PMID:28492532
- Ift57 (intraflagellar transport 57): ISO from ClinVar PMID:25741868
- Actb (actin, beta): ISO from ClinVar PMID:25741868
- Lrba (LPS responsive beige-like anchor protein): ISO from ClinVar PMID:25741868
- Ercc6 (ERCC excision repair 6, chromatin remodeling factor): ISO from ClinVar PMID:25741868
- Abca1 (ATP binding cassette subfamily A member 1): ISO PMID:25217640
- Umod (uromodulin): ISO from ClinVar PMID:25741868
- Krt90 (keratin 90): ISO from CTD PMID:28108177
- Vwf (von Willebrand factor): ISO from ClinVar PMID:25741868
- Fat4 (FAT atypical cadherin 4): ISO from ClinVar PMID:25741868
- Col4a5 (collagen type IV alpha 5 chain): ISO from ClinVar PMID:25741868
- Angptl4 (angiopoietin-like 4): ISO PMID:15837923
- Naglu (N-acetyl-alpha-glucosaminidase): ISO from ClinVar PMID:10094189
- Dock8 (dedicator of cytokinesis 8): ISO from ClinVar PMID:25741868
- Pla2g6 (phospholipase A2 group VI): ISO from ClinVar PMID:25741868
- Ass1 (argininosuccinate synthase 1): ISO from ClinVar PMID:12815590
- Mir192 (microRNA 192): ISO from CTD PMID:28483554
- Mlc1 (modulator of VRAC current 1): ISO from CTD PMID:28108177
- Gnb1 (G protein subunit beta 1): ISO from ClinVar PMID:28087732
- Slc29a3 (solute carrier family 29 member 3): ISO from CTD PMID:20140240
- Kcnq2 (potassium voltage-gated channel subfamily Q member 2): ISO from ClinVar PMID:25741868
- Dync2h1 (dynein cytoplasmic 2 heavy chain 1): ISO from ClinVar PMID:23339108
- Acot1 (acyl-CoA thioesterase 1): ISO from CTD PMID:28108177
- Adamts5 (ADAM metallopeptidase with thrombospondin type 1 motif, 5): ISO from CTD PMID:28108177
- Tgfb1 (transforming growth factor, beta 1): ISO from CTD PMID:30026087
- Cops3 (COP9 signalosome subunit 3): ISO from CTD PMID:28108177
- Neb (nebulin): ISO from ClinVar PMID:16199547
- Atp8b1 (ATPase phospholipid transporting 8B1): ISO from ClinVar PMID:15239083
- Abcb4 (ATP binding cassette subfamily B member 4): ISO from ClinVar PMID:25741868 | treatment, ISO PMID:21209952
- Cyp2b1 (cytochrome P450, family 2, subfamily b, polypeptide 1): EXP from CTD PMID:28108177
- Hnf1a (HNF1 homeobox A): IMP PMID:28394260
- Gys2 (glycogen synthase 2): ISO from ClinVar PMID:16199547
- Pygl (glycogen phosphorylase L): IAGP PMID:17705025; IAGP PMID:21646031; ISO from ClinVar PMID:25741868
- Trmu (tRNA mitochondrial 2-thiouridylase): ISO from ClinVar PMID:19732863
- Hexa (hexosaminidase subunit alpha): ISO from ClinVar PMID:25741868
- Lep (leptin): ISO from CTD PMID:19716478
- Usp53 (ubiquitin specific peptidase 53): ISO from ClinVar PMID:25741868
- Hdc (histidine decarboxylase): ISO from CTD PMID:28108177
- Gpr155 (G protein-coupled receptor 155): ISO from CTD PMID:28108177
- Aire (autoimmune regulator): ISO from ClinVar PMID:25741868
- Nfe2l2 (NFE2 like bZIP transcription factor 2): ISO from CTD PMID:30026087; ISO PMID:32105670
- Cyp1a1 (cytochrome P450, family 1, subfamily a, polypeptide 1): ISO from CTD PMID:28108177
- Asah1 (N-acylsphingosine amidohydrolase 1): ISO from ClinVar PMID:25741868
- Atg7 (autophagy related 7): ISO from CTD PMID:26483381
- Dnmt1 (DNA methyltransferase 1): ISO from ClinVar PMID:28492532
- Mapk14 (mitogen activated protein kinase 14): ISO from CTD PMID:30026087
- Atg5 (autophagy related 5): ISO from CTD PMID:22491424
- Ppara (peroxisome proliferator activated receptor alpha): ISO from CTD PMID:14982965
- Camk2a (calcium/calmodulin-dependent protein kinase II alpha): ISO from CTD PMID:28108177
- Alb (albumin): ISO from CTD PMID:30026087
- Snap29 (synaptosome associated protein 29): ISO from ClinVar PMID:15968592
- Ahr (aryl hydrocarbon receptor): ISO from CTD PMID:26278112
- Hadhb (hydroxyacyl-CoA dehydrogenase trifunctional multienzyme complex subunit beta): ISO from ClinVar PMID:25741868
- Kmt2e (lysine methyltransferase 2E): ISO from ClinVar PMID:25741868
- Smarcal1 (SNF2 related chromatin remodeling annealing helicase 1): ISO from ClinVar PMID:11799392
- Gnptab (N-acetylglucosamine-1-phosphate transferase subunits alpha and beta): ISO from ClinVar PMID:16199547
- Smpd1 (sphingomyelin phosphodiesterase 1): ISO from ClinVar PMID:22796693
- Dscam (DS cell adhesion molecule): ISO from CTD PMID:28108177; ISO from ClinVar PMID:28191889
- Met (MET proto-oncogene, receptor tyrosine kinase): ISO from CTD PMID:32045588
- Mttp (microsomal triglyceride transfer protein): ISO from ClinVar PMID:25741868
- Adam3 (ADAM metallopeptidase domain 3A): ISO from CTD PMID:28108177
- Rit1 (Ras-like without CAAX 1): ISO from ClinVar PMID:25049390
- Ldlr (low density lipoprotein receptor): ISO from CTD PMID:37459939
- G6pc1 (glucose-6-phosphatase catalytic subunit 1): ISO from ClinVar PMID:10070617
- Dapk2 (death-associated protein kinase 2): ISO from CTD PMID:28108177
- Ctns (cystinosin, lysosomal cystine transporter): ISO from ClinVar PMID:25741868
- Slc37a4 (solute carrier family 37 member 4): ISO from ClinVar PMID:25741868
- Tnfrsf13b (TNF receptor superfamily member 13B): ISO from ClinVar PMID:16007086
- Rpl11 (ribosomal protein L11): ISO from ClinVar PMID:19061985
- Rela (RELA proto-oncogene, NF-kB subunit): ISO from CTD PMID:30026087
- Phkb (phosphorylase kinase regulatory subunit beta): ISO from ClinVar PMID:25741868
- Hmgcs2 (3-hydroxy-3-methylglutaryl-CoA synthase 2): IEP PMID:10892723
- Phkg2 (phosphorylase kinase catalytic subunit gamma 2): ISO from ClinVar PMID:25741868
- Gper1 (G protein-coupled estrogen receptor 1): ISO from CTD PMID:30641053
- Nos3 (nitric oxide synthase 3): ISO from CTD PMID:30026087
- Cyp11b2 (cytochrome P450, family 11, subfamily b, polypeptide 2): ISO from ClinVar PMID:23940125
- Cyp1a2 (cytochrome P450, family 1, subfamily a, polypeptide 2): ISO from CTD PMID:10445756
- Setx (senataxin): ISO from ClinVar PMID:25741868
- Btk (Bruton tyrosine kinase): ISO from ClinVar PMID:11438999
- Trmt1 (tRNA methyltransferase 1): ISO from ClinVar PMID:25741868
- Cygb (cytoglobin): ISO from CTD PMID:30026087
- Nbas (NBAS subunit of NRZ tethering complex): ISO from ClinVar PMID:25741868
- Igkc (Immunoglobulin kappa constant region): ISO from CTD PMID:28108177
- Stac3 (SH3 and cysteine rich domain 3): ISO from CTD PMID:28108177
- Polr3a (RNA polymerase III subunit A): ISO from ClinVar PMID:25741868
- Klf11 (KLF transcription factor 11): ISO from CTD PMID:28108177
- Atp7b (ATPase copper transporting beta): ISO from ClinVar PMID:22484412
- Nr1h2 (nuclear receptor subfamily 1, group H, member 2): ISO from CTD PMID:28108177
- Nr5a2 (nuclear receptor subfamily 5, group A, member 2): ISO from CTD PMID:29515023
- Nr1h4 (nuclear receptor subfamily 1, group H, member 4): ISO from CTD PMID:29142166
- A1bg (alpha-1-B glycoprotein): ISO from CTD PMID:28108177
- Pepd (peptidase D): ISO from CTD PMID:16470701
- Abcb11 (ATP binding cassette subfamily B member 11): ISO from ClinVar PMID:25741868
- Crygd (crystallin, gamma D): ISO from CTD PMID:28108177
- Slc45a2 (solute carrier family 45, member 2): ISO from ClinVar PMID:25741868
- Arsb (arylsulfatase B): ISO from ClinVar PMID:17458871
- Cyba (cytochrome b-245 alpha chain): ISO from CTD PMID:28108177
- Trim37 (tripartite motif-containing 37): ISO from CTD PMID:14757854
- Septin9 (septin 9): ISO from ClinVar PMID:25741868
- Abcc3 (ATP binding cassette subfamily C member 3): ISO from CTD PMID:28108177
- Myo5b (myosin Vb): ISO from ClinVar PMID:25741868
- Pten (phosphatase and tensin homolog): ISO PMID:15199412; ISO from ClinVar PMID:21194675
- Cyp1b1 (cytochrome P450, family 1, subfamily b, polypeptide 1): ISO from CTD PMID:27036855
- Mtor (mechanistic target of rapamycin kinase): ISO from CTD PMID:30641053
- Nsd2 (nuclear receptor binding SET domain protein 2): ISO from ClinVar PMID:23823660
- Sesn2 (sestrin 2): ISO from CTD PMID:28209544
- Nr1i3 (nuclear receptor subfamily 1, group I, member 3): ISO from CTD PMID:23607986
- Phka2 (phosphorylase kinase regulatory subunit alpha 2): ISO from ClinVar PMID:10330341
- Ifih1 (interferon induced with helicase C domain 1): ISO from ClinVar PMID:24686847
- Snapc4 (small nuclear RNA activating complex, polypeptide 4): ISO from ClinVar PMID:36965478
- Igg-2a (gamma-2a immunoglobulin heavy chain): EXP from CTD PMID:28108177
- Akr1d1 (aldo-keto reductase family 1, member D1): ISO from ClinVar PMID:25741868
- Lrrcc1 (leucine rich repeat and coiled-coil centrosomal protein 1): ISO from ClinVar PMID:25741868
- Myo1b (myosin Ib): ISO from CTD PMID:28108177
- Nus1 (NUS1 dehydrodolichyl diphosphate synthase subunit): ISO from ClinVar PMID:25741868

Genes annotated directly: ISO from ClinVar (8):
Arid1b Eif2s3 Gldc Masp2 Myrf Npr2 Phip Rhag

Further genes annotated to more specific terms (2):
Slc2a1, Spin4
